TM4SF1 (Homo sapiens): relations recorded in curated interaction databases

TM4SF1 interacts with ANPEP (HPRD) [PMID 15812828]; CD81 (IntAct) [PMID 32900848]; DDR1 (IntAct/BioGRID/HPRD) [PMID 16169070]; DNAJA1 (IntAct/BioGRID/HPRD) [PMID 16169070]; ELAVL1 (BioGRID) [PMID 19322201]; HSPA8 (IntAct/BioGRID/HPRD) [PMID 16169070]; SDCBP2 (IntAct/HPRD) [PMID 11102519]; SLC13A1 (BioGRID) [PMID 18407958]; TAGLN (IntAct) [PMID 32774160]; TRIM25 (BioGRID) [PMID 29117863]; TUBA4A (IntAct/HPRD) [PMID 16169070].